Gene list: abnormal pancreas secretion
Species: Mus musculus (genes given as human orthologs)
Database: Harmonizome dataset MPO Gene-Phenotype Associations
Description: anomaly in the production and/or release of biologically active substances from pancreatic tissue (Mammalian Phenotype Ontology, MP_0002694)
Link: http://www.informatics.jax.org/searches/Phat.cgi?id=MP:0002694
Set type: phenotype
Association: gene-phenotype associations from phenotyping studies of knockout mice
Measurement: association by various assays depending on phenotype

Genes (125):
ABCC8, ACE, ADIPOQ, AKAP5, ALX3, ANXA7, AQP7, ATF4, ATXN2, BAD, BGLAP, BMAL1, CACNA1E, CADPS2, CARTPT, CCDC80, CCKAR, CDKAL1, CEACAM1, CHGB, CHRM3, CISD2, CLOCK, COL5A3, CYB5R4,
DBH, DPP4, E2F1, EIF2AK3, EIF2S1, ERO1B, ESR2, FAM3B, FEM1B, FFAR1, FKBP1B, FOXA1, GAL, GAST, GCGR, GCK, GEM, GHRL, GIPR, GJD2, GLIS3, GLP1R, GLUD1, GNAO1, GPD2,
GPER1, GPR68, HADH, HIPK3, HMGA1, HPRT1, IFT88, IL6, INS, INSR, IRS1, IRS2, KCNB1, KCNJ11, KL, KMT2B, LEP, LEPR, LPIN1, LRP5, MAFA, MAPK13, MAPK8, MIR184, MIR375,
NAMPT, NKX2-2, NKX6-1, NNT, OPRM1, PASK, PAX4, PBX1, PCSK2, PDE3B, PDX1, PFKM, PGR, PIK3CB, PRKAA2, PRKCD, PRLR, RAPGEF3, RAPGEF4, RARRES2, RIMS2, RNF213, RPH3AL, RPS6, RPS6KB1,
SAMD4A, SERTAD1, SGMS1, SIDT2, SIRT1, SLC26A6, SLC2A4, SLC30A8, SLC8A1, SLC9B2, SNAP25, SOX4, SSTR5, STAT4, STXBP3, SYTL1, SYTL4, TCIRG1, THRA, TLR2, TRH, UCN3, UNC13A, VAMP8, WFS1
